Relations of Homo sapiens PRDM14 in MSigDB transcription factor motif sets, through Pathway Commons

PRDM14 has its expression controlled by CUX1; ESRRA; NR3C1; PAX4; SP1.